Organism: Gallus gallus
Source: Gene Ontology annotations
Aspect: biological process
Evidence codes: IDA direct assay; ISS sequence or structural similarity

Genes annotated directly (1):
- PTK2 (protein tyrosine kinase 2): involved in, IDA (occurs in latissimus dorsi muscle; occurs in muscle cell; occurs in myotube; occurs in skeletal muscle myoblast) PMID:10409118

Genes annotated directly: involved in, ISS (8):
STK10 ULK3 MOS EPHB1 STK11 NTRK1 JAK2 NTRK2

GO term: protein autophosphorylation
The phosphorylation by a protein of one or more of its own amino acid residues (cis-autophosphorylation), or residues on an identical protein (trans-autophosphorylation).
Identifier: GO:0046777
Synonyms: protein amino acid autophosphorylation
Parent terms: is a protein phosphorylation
